# DDX6

Organism: Homo sapiens
Source: Enrichr library BioPlex 2017
Set type: proteins that physically interact with the named protein or belong to its complex
Resource: http://bioplex.hms.harvard.edu/

Genes (10):
PIM1, LSM14B, PAK4, EDC4, ATXN2, PNRC1, NUFIP2, DCP1A, EDC3, DCP1B
